selegiline
Homo sapiens, DSigDB

Evidence: approved drug, ChEMBL activity

Targets (7):
- CYP1A2 (cytochrome P450 family 1 subfamily A member 2): AC50 12589.2 nM
- CYP2C19 (cytochrome P450 family 2 subfamily C member 19)
- CYP2C9 (cytochrome P450 family 2 subfamily C member 9)
- CYP2D6 (cytochrome P450 family 2 subfamily D member 6 (gene/pseudogene))
- CYP3A4 (cytochrome P450 family 3 subfamily A member 4)
- MAOA (monoamine oxidase A)
- MAOB (monoamine oxidase B)
